Organism: Drosophila melanogaster
Source: Alliance of Genome Resources disease annotations
Evidence codes: IEA electronic annotation

Associated genes (3):
- CG10859 (uncharacterized protein): implicated via orthology, IEA based on DNAI2 (Hsa)
- CG1571 (uncharacterized protein): implicated via orthology, IEA based on DNAI2 (Hsa)
- Dnai2 (dynein, axonemal, intermediate chain 2): implicated via orthology, IEA based on DNAI2 (Hsa)

Disease: primary ciliary dyskinesia 9
A primary ciliary dyskinesia that is characterized by autosomal recessive inheritance with outer dynein arm defect, neonatal respiratory distress, sinusitis, otitis, bronchiectasis, and variable occurence of laterality defects and has material basis in homozygous mutation in the DNAI2 gene on chromosome 17q25.
Identifier: DOID:0110622
Synonyms: CILD9; DNAI2-RELATED CONDITION; primary ciliary dyskinesia 9, with or without situs inversus
Parent terms: is a primary ciliary dyskinesia
